Gene list: Apoptosis regulator, Bcl-2, BH2 motif, conserved site
Species: Homo sapiens
Database: Harmonizome dataset InterPro Predicted Protein Domain Annotations
Link: https://www.ebi.ac.uk/interpro/entry/IPR020726
Set type: protein domain
Association: protein-protein domain associations by sequence similarity to domain signatures
Measurement: association by computational motif search

Genes (8):
- BCL2L1 (BCL2 like 1)
- BCL2A1 (BCL2 related protein A1)
- BCL2 (BCL2 apoptosis regulator)
- BCL2L2 (BCL2 like 2)
- BAK1 (BCL2 antagonist/killer 1)
- MCL1 (MCL1 apoptosis regulator, BCL2 family member)
- BCL2L10 (BCL2 like 10)
- BAX (BCL2 associated X, apoptosis regulator)
